Organism: Mus musculus
Source: Gene Ontology annotations
Aspect: molecular function
Evidence codes: EXP inferred from experiment; IEA electronic annotation; ISO sequence orthology

Genes annotated directly (1):
- Cyp27b1 (cytochrome P450, family 27, subfamily b, polypeptide 1): enables, EXP PMID:10092858; IEA; ISO

GO term: secalciferol 1-monooxygenase activity
Catalysis of the reaction:2 H+ + O2 + 2 reduced [adrenodoxin] + secalciferol = calcitetrol + H2O + 2 oxidized [adrenodoxin].
Identifier: GO:0062185
Parent terms: is a monooxygenase activity
